Organism: Rattus norvegicus
Source: Gene Ontology annotations
Aspect: molecular function
Evidence codes: IBA biological aspect of ancestor; IEA electronic annotation; IMP mutant phenotype; ISO sequence orthology

Genes annotated directly (6):
- Myo19 (myosin XIX): enables, IEA; ISO
- Mylk2: enables, IMP PMID:16002744; IBA
- Cxcr4 (C-X-C motif chemokine receptor 4): enables, ISO
- Myoc (myocilin): enables, ISO
- Spata6 (spermatogenesis associated 6): enables, IEA; IBA; ISO
- Spata6l (spermatogenesis associated 6-like): enables, IEA

Further genes annotated to more specific terms (1):
Iqgap3

GO term: myosin light chain binding
Binding to a light chain of a myosin complex.
Identifier: GO:0032027
Parent terms: is a myosin binding
Child terms with annotated genes: myosin VI light chain binding (1)
